Relations of Homo sapiens MAGEL2 in curated interaction databases, through Pathway Commons

MAGEL2 interacts with AHCY (BioGRID) [PMID 34265304]; ANXA13 (BioGRID) [PMID 34265304]; AP2B1 (IntAct) [PMID 35044719]; CKB (BioGRID) [PMID 34265304]; CLINT1 (BioGRID) [PMID 34265304]; CORO1B (BioGRID) [PMID 34265304]; CRKL (BioGRID) [PMID 34265304]; CTPS1 (BioGRID) [PMID 34265304]; CTTN (BioGRID) [PMID 34265304]; DDX3X (BioGRID) [PMID 34265304]; DHX9 (BioGRID) [PMID 34265304]; EEF2 (BioGRID) [PMID 34265304]; EIF4A1 (BioGRID) [PMID 34265304]; EIF4B (BioGRID) [PMID 34265304]; EIF4G1 (BioGRID) [PMID 34265304]; ENO1 (BioGRID) [PMID 34265304]; EPB41L3 (BioGRID) [PMID 34265304]; EXOC4 (BioGRID) [PMID 34265304]; FHL2 (IntAct/BioGRID) [PMID 32296183]; GAPDH (BioGRID) [PMID 34265304]; GCN1 (BioGRID) [PMID 34265304]; GEMIN5 (BioGRID) [PMID 34265304]; GIGYF2 (BioGRID) [PMID 34265304]; HNRNPK (BioGRID) [PMID 34265304]; HNRNPU (BioGRID) [PMID 34265304].
MAGEL2 interacts with IFIT5 (BioGRID) [PMID 34265304]; IRS4 (BioGRID) [PMID 28973533]; LARP1 (BioGRID) [PMID 34265304]; LDHA (BioGRID) [PMID 34265304]; MRE11 (BioGRID) [PMID 34265304]; NASP (BioGRID) [PMID 34265304]; NDN (BioGRID) [PMID 28973533]; NONO (BioGRID) [PMID 34265304]; NSFL1C (BioGRID) [PMID 34265304]; NUDC (BioGRID) [PMID 34265304]; PCGF6 (BioGRID) [PMID 25590999]; PCM1 (BioGRID) [PMID 34265304]; PKM (BioGRID) [PMID 34265304]; POTEF (BioGRID) [PMID 34265304]; PRRC2C (BioGRID) [PMID 34265304]; RANBP3 (BioGRID) [PMID 34265304]; RANGAP1 (BioGRID) [PMID 34265304]; RET (BioGRID) [PMID 34265304]; RNF41 (BioGRID) [PMID 28973533]; SERBP1 (BioGRID) [PMID 34265304]; SLK (BioGRID) [PMID 34265304]; SUFU (IntAct/BioGRID) [PMID 32296183]; TLN1 (BioGRID) [PMID 34265304]; TRIM27 (IntAct/BioGRID) [PMID 20864041, 23452853, 28973533]; UBAP2L (BioGRID) [PMID 34265304].
MAGEL2 interacts with UNC45A (BioGRID) [PMID 34265304]; USP7 (BioGRID) [PMID 23452853, 28973533, 34265304]; USP8 (BioGRID) [PMID 28973533]; VPS26A (BioGRID) [PMID 23452853]; VPS35 (BioGRID) [PMID 23452853]; VPS52 (BioGRID) [PMID 28973533]; YBX1 (BioGRID) [PMID 34265304]; YTHDF2 (BioGRID) [PMID 34265304].
MAGEL2 is in a complex with TRIM27 (CORUM) [PMID 26365382]; USP7 (CORUM) [PMID 26365382].